# Cebpb (CCAAT/enhancer binding protein beta) (part 1 of 5)

Organism: Mus musculus
Source: TFLink, small- and large-scale evidence

Targets (17536):
1110004F10Rik 1500011B03Rik 1600014C23Rik 1700001J03Rik 1700001K19Rik 1700001O22Rik 1700003F12Rik 1700003H04Rik 1700006A11Rik 1700009N14Rik 1700010I14Rik 1700012A03Rik 1700012B07Rik 1700018B08Rik 1700018F24Rik 1700019A02Rik 1700020A23Rik 1700020L13Rik 1700020N01Rik 1700025C18Rik 1700028J19Rik 1700028K03Rik 1700029H14Rik 1700034E13Rik 1700056E22Rik
1700064H15Rik 1700067P10Rik 1700069L16Rik 1700084M14Rik 1700086D15Rik 1700102P08Rik 1700109H08Rik 1700113H08Rik 1700122O11Rik 1700128F08Rik 1810010H24Rik 1810024B03Rik 1810049J17Rik 1810062G17Rik 1810065E05Rik 2010109A12Rik 2010315B03Rik 2200002D01Rik 2210016L21Rik 2210418O10Rik 2310002L09Rik 2310009B15Rik 2310022A10Rik 2310033P09Rik 2310034G01Rik
2310057M21Rik 2310061I04Rik 2410002F23Rik 2510039O18Rik 2610008E11Rik 2610021A01Rik 2610028H24Rik 2610318N02Rik 2700049A03Rik 2810021J22Rik 2810408A11Rik 3100002H09Rik 3110001I22Rik 3110021N24Rik 3110070M22Rik 3110082J24Rik 3300002I08Rik 3425401B19Rik 4833439L19Rik 4921504E06Rik 4921508M14Rik 4921513I03Rik 4930402K13Rik 4930404H24Rik 4930407I10Rik
4930408O17Rik 4930432M17Rik 4930433I11Rik 4930438A08Rik 4930442H23Rik 4930444P10Rik 4930447A16Rik 4930447C04Rik 4930455H04Rik 4930469K13Rik 4930470P17Rik 4930474N05Rik 4930503B20Rik 4930503L19Rik 4930507D05Rik 4930512M02Rik 4930513O06Rik 4930516K23Rik 4930518I15Rik 4930519G04Rik 4930519P11Rik 4930522L14Rik 4930523C07Rik 4930524J08Rik 4930535I16Rik
4930544D05Rik 4930544G11Rik 4930544L04Rik 4930550C14Rik 4930553M12Rik 4930555F03Rik 4930556J24Rik 4930558K02Rik 4930564D02Rik 4930579F01Rik 4930583I09Rik 4930595D18Rik 4931422A03Rik 4931429L15Rik 4933402D24Rik 4933402N03Rik 4933406P04Rik 4933408J17Rik 4933409G03Rik 4933411G06Rik 4933414I15Rik 4933415A04Rik 4933416I08Rik 4933424G06Rik 4933427D06Rik
4933427D14Rik 4933430I17Rik 4933436I01Rik 5330417H12Rik 5530401A14Rik 5730507C01Rik 5730522E02Rik 5730596B20Rik 5930422O12Rik 6030452D12Rik 6030469F06Rik 6030498E09Rik 6330409D20Rik 6430548M08Rik 6430550D23Rik 6820408C15Rik 7530416G11Rik 8030423J24Rik 8030441M13Rik 9130008F23Rik 9130213A22Rik 9130230L23Rik 9230106D20Rik 9230109A22Rik 9330159F19Rik
9430015G10Rik 9430069I07Rik 9530068E07Rik 9630041A04Rik 9830107B12Rik 9930022D16Rik 9930111J21Rik1 9930111J21Rik2 A130051J06Rik A130057D12Rik A1bg A1cf A230072I06Rik A2m A2ml1 A330017A19Rik A3galt2 A430033K04Rik A4galt A530016L24Rik A530064D06Rik A530084C06Rik A630001G21Rik A630010A05Rik A630023A22Rik
A630076J17Rik A630095N17Rik A730015C16Rik A730018C14Rik A730049H05Rik A730061H03Rik A730071L15Rik A830005F24Rik A830031A19Rik A830082N09Rik A930002H24Rik A930003A15Rik A930004D18Rik A930009A15Rik A930033H14Rik AA474408 AA986860 Aaas Aacs Aadac Aadacl2 Aadacl4 Aadacl4fm4 Aadat Aagab
Aak1 Aamdc Aamp Aanat Aar2 Aard Aars1 Aars2 Aarsd1 Aasdh Aasdhppt Aass Aatf Aatk AB124611 Abat Abca1 Abca12 Abca13 Abca14 Abca15 Abca16 Abca17 Abca2 Abca3
Abca4 Abca5 Abca6 Abca7 Abca8a Abca8b Abca9 Abcb10 Abcb11 Abcb1a Abcb1b Abcb4 Abcb5 Abcb6 Abcb7 Abcb8 Abcb9 Abcc1 Abcc10 Abcc12 Abcc2 Abcc3 Abcc4 Abcc5 Abcc6
Abcc9 Abcd1 Abcd2 Abcd3 Abcd4 Abce1 Abcf1 Abcf2 Abcf3 Abcg1 Abcg2 Abcg3 Abcg4 Abcg5 Abcg8 Abhd10 Abhd11 Abhd12 Abhd12b Abhd13 Abhd14a Abhd14b Abhd15 Abhd16a Abhd16b
Abhd17a Abhd17b Abhd17c Abhd18 Abhd2 Abhd3 Abhd4 Abhd5 Abhd6 Abhd8 Abi1 Abi2 Abi3 Abi3bp Abitram Abl1 Abl2 Ablim1 Ablim2 Ablim3 Abo Abr Abra Abracl Abraxas1
Abraxas2 Abt1 Abtb1 Abtb2 Abtb3 Acaa1a Acaa1b Acaa2 Acaca Acacb Acad10 Acad11 Acad12 Acad8 Acad9 Acadl Acadm Acads Acadsb Acadvl Acap1 Acap2 Acap3 Acat1 Acat2
Acat3 Acbd3 Acbd4 Acbd5 Acbd6 Acbd7 Accs Accsl Acd Ace Acer1 Acer2 Acer3 Ache Acin1 Ackr1 Ackr2 Ackr3 Ackr4 Ackr5 Acly Acmsd Acnat1 Acnat2 Aco1
Aco2 Acod1 Acot1 Acot11 Acot12 Acot13 Acot2 Acot4 Acot5 Acot6 Acot7 Acot8 Acot9 Acox1 Acox2 Acox3 Acoxl Acp1 Acp2 Acp3 Acp5 Acp6 Acp7 Acr Acrbp
Acsbg1 Acsbg2 Acsbg3 Acsf2 Acsf3 Acsl1 Acsl3 Acsl4 Acsl5 Acsl6 Acsm1 Acsm2 Acsm3 Acsm5 Acss1 Acss2 Acss3 Acta1 Acta2 Actb Actc1 Acte1 Actg1 Actg2 Actl6a
Actl6b Actl7a Actl7b Actn1 Actn3 Actn4 Actr10 Actr1a Actr1b Actr2 Actr3 Actr3b Actr5 Actr6 Actr8 Actrt1 Actrt3 Acvr1 Acvr1b Acvr1c Acvr2a Acvr2b Acvrl1 Acy1 Acy3
Acyp1 Acyp2 Ada Adad1 Adam10 Adam11 Adam12 Adam15 Adam17 Adam18 Adam19 Adam1b Adam22 Adam23 Adam26b Adam28 Adam3 Adam32 Adam33 Adam34 Adam5 Adam7 Adam8 Adam9 Adamdec1
Adamts1 Adamts10 Adamts12 Adamts14 Adamts15 Adamts17 Adamts18 Adamts2 Adamts20 Adamts3 Adamts4 Adamts5 Adamts6 Adamts7 Adamts8 Adamts9 Adamtsl1 Adamtsl2 Adamtsl3 Adamtsl4 Adamtsl5 Adap1 Adap2 Adar Adarb1
Adat1 Adat2 Adat3 Adck1 Adck2 Adck5 Adcy1 Adcy10 Adcy3 Adcy4 Adcy5 Adcy6 Adcy7 Adcy8 Adcy9 Adcyap1r1 Add1 Add3 Adgb Adgra1 Adgra2 Adgra3 Adgrb1 Adgrb2 Adgrb3
Adgrd1 Adgre1 Adgre4 Adgre5 Adgrf1 Adgrf2 Adgrf3 Adgrf4 Adgrg1 Adgrg2 Adgrg3 Adgrg5 Adgrg6 Adgrl1 Adgrl2 Adgrl3 Adgrl4 Adgrv1 Adh1 Adh4 Adh5 Adh6a Adh6b Adh7 Adhfe1
Adi1 Adig Adipoq Adipor1 Adipor2 Adk Adm Adnp Adnp2 Ado Adora1 Adora2a Adora2b Adora3 Adpgk Adprh Adprhl1 Adprm Adprs Adra1a Adra1b Adra1d Adra2b Adra2c Adrb1
Adrb2 Adrb3 Adrm1 Adrm1b Adsl Adss1 Adss2 Adtrp Aebp1 Aebp2 Aen Afap1 Afap1l1 Afap1l2 Afdn Aff1 Aff2 Aff4 Afg1l Afg2a Afg3l1 Afg3l2 Afm Afmid Afp
Aftph Aga Agap1 Agap2 Agap3 Agbl2 Agbl3 Agbl4 Agbl5 Ager Agfg1 Agfg2 Aggf1 Agk Agl Agmat Agmo Ago1 Ago2 Ago3 Ago4 Agpat1 Agpat2 Agpat3 Agpat4
Agpat5 Agps Agr2 Agr3 Agrn Agrp Agt Agtpbp1 Agtr1a Agtr1b Agtr2 Agtrap Agxt Agxt2 Ahctf1 Ahcy Ahcyl1 Ahcyl2 Ahdc1 Ahi1 Ahnak Ahnak2 Ahrr Ahsa1 Ahsa2
Ahsg AI182371 AI606181 AI854703 AI987944 Aicda Aida Aif1 Aif1l Aifm1 Aifm2 Aifm3 Aig1 Aim2 Aimp1 Aimp2 Aip Aipl1 Aire Airim Ajm1 Ajuba Ak1 AK157302 Ak2
Ak3 Ak4 Ak5 Ak6 Ak8 Ak9 Akain1 Akap1 Akap10 Akap11 Akap12 Akap13 Akap14 Akap17b Akap3 Akap4 Akap6 Akap7 Akap8 Akap8l Akap9 Akip1 Akirin1 Akirin2 Akna
Aknad1 Akr1a1 Akr1b1 Akr1b10 Akr1b7 Akr1b8 Akr1c12 Akr1c13 Akr1c14 Akr1c18 Akr1c19 Akr1c20 Akr1c21 Akr1c6 Akr1cl Akr1d1 Akr1e1 Akr7a5 Akt1 Akt1s1 Akt2 Akt3 Aktip Alad Alas1
Alas2 Alb Albfm1 Alcam Aldh16a1 Aldh18a1 Aldh1a1 Aldh1a2 Aldh1a3 Aldh1a7 Aldh1b1 Aldh1l1 Aldh1l2 Aldh2 Aldh3a1 Aldh3a2 Aldh3b1 Aldh3b2 Aldh3b3 Aldh4a1 Aldh5a1 Aldh6a1 Aldh7a1 Aldh8a1 Aldh9a1
Aldoa Aldoart2 Aldob Aldoc Alg1 Alg10 Alg11 Alg12 Alg13 Alg14 Alg2 Alg3 Alg5 Alg6 Alg8 Alg9 Alkal1 Alkal2 Alkbh1 Alkbh2 Alkbh3 Alkbh4 Alkbh5 Alkbh6 Alkbh7
Alkbh8 Allc Alms1 Alox12b Alox12e Alox5 Alox5ap Alox8 Aloxe3 Alpi Alpk1 Alpk2 Alpk3 Alpl Als2 Als2cl Alx1 Alx3 Alx4 Alyref Alyref2 Alyreffm1 Amacr Ambp Ambra1
Amd1 Amdhd1 Amdhd2 Amelx Amer1 Amer2 Amer3 Amfr Amhr2 Amigo1 Amigo2 Amigo3 Ammecr1 Ammecr1l Amn Amn1 Amot Amotl1 Amotl2 Ampd1 Ampd2 Ampd3 Amph Amt Amy1
Amz1 Amz2 Anapc1 Anapc10 Anapc11 Anapc13 Anapc15 Anapc16 Anapc2 Anapc4 Anapc5 Anapc7 Ang Ang5 Ang6 Angel1 Angel2 Angpt1 Angpt2 Angpt4 Angptl1 Angptl2 Angptl3 Angptl4 Angptl6
Angptl7 Angptl8 Ank Ank1 Ank2 Ank3 Ankar Ankdd1b Ankef1 Ankfn1 Ankfy1 Ankhd1 Ankib1 Ankk1 Ankle1 Ankle2 Ankmy1 Ankmy2 Ankra2 Ankrd1 Ankrd10 Ankrd11 Ankrd12 Ankrd13a Ankrd13b
Ankrd13c Ankrd13d Ankrd16 Ankrd17 Ankrd2 Ankrd22 Ankrd23 Ankrd24 Ankrd26 Ankrd27 Ankrd28 Ankrd29 Ankrd33 Ankrd33b Ankrd34a Ankrd34b Ankrd34c Ankrd35 Ankrd37 Ankrd39 Ankrd40 Ankrd40cl Ankrd42 Ankrd44 Ankrd45
Ankrd46 Ankrd48 Ankrd50 Ankrd52 Ankrd53 Ankrd54 Ankrd55 Ankrd6 Ankrd60 Ankrd65 Ankrd66 Ankrd68 Ankrd9 Anks1 Anks1b Anks3 Anks4b Anks6 Ankub1 Ankzf1 Anln Ano1 Ano10 Ano2 Ano3
Ano4 Ano5 Ano6 Ano7 Ano8 Ano9 Anp32a Anp32b Anp32e Anpep Antkmt Antxr1 Antxr2 Antxrl Anxa1 Anxa10 Anxa11 Anxa2 Anxa2r2 Anxa3 Anxa4 Anxa5 Anxa6 Anxa7 Anxa8
Anxa9 Aoah Aoc1 Aoc1l1 Aoc1l2 Aoc1l3 Aoc2 Aoc3 Aopep Aox1 Aox2 Aox3 Aox4 Ap1ar Ap1b1 Ap1g1 Ap1g2 Ap1m1 Ap1s1 Ap1s2 Ap1s3 Ap2a1 Ap2a2 Ap2b1 Ap2m1
Ap2s1 Ap3b1 Ap3b2 Ap3d1 Ap3m1 Ap3m2 Ap3s1 Ap3s2 Ap4b1 Ap4e1 Ap4m1 Ap4s1 Ap5b1 Ap5m1 Ap5s1 Ap5z1 Apaf1 Apba1 Apba2 Apba3 Apbb1 Apbb1ip Apbb2 Apbb3 Apc
Apc2 Apcdd1 Apcs Apeh Apela Apex1 Apex2 Aph1a Aph1b Aph1c Api5 Apip Aplf Aplnr Aplp1 Aplp2 Apmap Apoa1 Apoa2 Apoa4 Apoa5 Apob Apobec1 Apobec3 Apobec4
Apobr Apoc1 Apoc2 Apoc3 Apoc4 Apod Apoe Apoh Apol10a Apol10b Apol6 Apol7a Apol8 Apol9b Apold1 Apom Apon Apoo Apool App Appbp2 Appl1 Appl2 Aprt Aptx
Aqp1 Aqp11 Aqp2 Aqp3 Aqp4 Aqp5 Aqp6 Aqp7 Aqp8 Aqp9 Aqr Ar Araf Arap1 Arap2 Arap3 Arb2a Arc Arcn1 Areg Arel1 Arf1 Arf2 Arf3 Arf4
Arf5 Arf6 Arfgap1 Arfgap2 Arfgap3 Arfgef1 Arfgef2 Arfgef3 Arfip1 Arfip2 Arfrp1 Arg1 Arg2 Arglu1 Arhgap1 Arhgap10 Arhgap11a Arhgap12 Arhgap15 Arhgap17 Arhgap18 Arhgap19 Arhgap20 Arhgap21 Arhgap22
Arhgap23 Arhgap24 Arhgap25 Arhgap26 Arhgap27 Arhgap28 Arhgap29 Arhgap30 Arhgap31 Arhgap32 Arhgap33 Arhgap35 Arhgap36 Arhgap39 Arhgap4 Arhgap40 Arhgap42 Arhgap44 Arhgap45 Arhgap6 Arhgap8 Arhgap9 Arhgdia Arhgdib Arhgdig
Arhgef1 Arhgef10 Arhgef10l Arhgef11 Arhgef12 Arhgef15 Arhgef16 Arhgef17 Arhgef18 Arhgef19 Arhgef2 Arhgef25 Arhgef26 Arhgef28 Arhgef3 Arhgef33 Arhgef37 Arhgef38 Arhgef39 Arhgef4 Arhgef40 Arhgef5 Arhgef6 Arhgef7 Arhgef9
Arid1a Arid1b Arid2 Arid3a Arid3b Arid3c Arid4a Arid4b Arid5a Arid5b Arih1 Arih2 Ark2c Ark2n Arl1 Arl10 Arl11 Arl13b Arl14 Arl14ep Arl15 Arl16 Arl2 Arl2bp Arl3
Arl4a Arl4c Arl4d Arl5a Arl5b Arl5c Arl6 Arl6ip1 Arl6ip4 Arl6ip5 Arl6ip6 Arl8a Arl8b Arl9 Armc1 Armc10 Armc2 Armc5 Armc6 Armc7 Armc8 Armc9 Armcx1 Armcx2 Armcx3
Armcx4 Armcx5 Armcx6 Armh1 Armh2 Armh3 Arnt Arpc1a Arpc1b Arpc2 Arpc3 Arpc4 Arpc5 Arpc5l Arpin Arpp19 Arpp21 Arr3 Arrb1 Arrb2 Arrdc1 Arrdc2 Arrdc3 Arrdc4 Arrdc5
Arsa Arsb Arsg Arsj Arsk Art3 Art4 Art5 Artn Arv1 Arvcf Arxes1 Arxes2 As3mt Asah1 Asah2 Asap1 Asap2 Asap3 Asb1 Asb10 Asb11 Asb12 Asb13 Asb14
Asb15 Asb16 Asb17 Asb18 Asb2 Asb3 Asb4 Asb5 Asb6 Asb7 Asb8 Ascc1 Ascc2 Ascc3 Ascl4 Ascl5 Asf1a Asf1b Asgr1 Asgr2 Ash1l Ash2l Asic1 Asic3 Asic4
Asic5 Asl Asns Asnsd1 Aspa Aspdh Aspg Asph Asphd1 Asphd2 Aspm Aspn Asprv1 Aspscr1 Asrgl1 Ass1 Aste1 Astl Astn1 Asxl1 Asxl2 Asxl3 Asz1 Atad1 Atad2
Atad2b Atad3a Atad5 Atat1 Atcay Ate1 Atf1 Atf2 Atf3 Atf4 Atf5 Atf6 Atf6b Atf7 Atf7ip Atg10 Atg101 Atg12 Atg13 Atg14 Atg16l1 Atg16l2 Atg2a Atg2b Atg3
Atg4a Atg4b Atg4c Atg4d Atg5 Atg5lrt Atg7 Atg9a Atg9b Atic Atl1 Atl2 Atl3 Atm Atmin Atn1 Atoh7 Atoh8 Atosa Atosb Atox1 Atp10a Atp10b Atp10d Atp11a
Atp11b Atp11c Atp12a Atp13a1 Atp13a2 Atp13a3 Atp13a4 Atp1a1 Atp1a2 Atp1a3 Atp1a4 Atp1b1 Atp1b2 Atp1b3 Atp23 Atp2a1 Atp2a2 Atp2a3 Atp2b1 Atp2b2 Atp2b4 Atp2c1 Atp2c2 Atp4a Atp4b
Atp5f1a Atp5f1b Atp5f1c Atp5f1d Atp5f1e Atp5if1 Atp5mc1 Atp5mc2 Atp5mc3 Atp5me Atp5mf Atp5mg Atp5mj Atp5mk Atp5pb Atp5pd Atp5pf Atp5po Atp6ap1 Atp6ap1l Atp6ap2 Atp6v0a1 Atp6v0a2 Atp6v0a4 Atp6v0b
Atp6v0c Atp6v0d1 Atp6v0d2 Atp6v0e Atp6v0e2 Atp6v1a Atp6v1b1 Atp6v1b2 Atp6v1c1 Atp6v1c2 Atp6v1d Atp6v1e1 Atp6v1e2 Atp6v1f Atp6v1g1 Atp6v1g2 Atp6v1h Atp7a Atp7b Atp8a1 Atp8a2 Atp8b1 Atp8b2 Atp8b3 Atp8b4
Atp8b5 Atp9a Atp9b Atpaf1 Atpaf2 Atpsckmt Atr Atraid Atrip Atrn Atrnl1 Atrx Atxn1 Atxn10 Atxn1l Atxn2 Atxn2l Atxn3 Atxn7 Atxn7l1 Atxn7l2 Atxn7l3 Atxn7l3b AU040320 AU041133
Auh Aunip Aup1 Aurka Aurkaip1 Aurkb Aurkc Auts2 Aven Avil Avl9 Avp Avpi1 Avpr1b AW146154 AW551984 AW554918 Awat1 Awat2 Axdnd1 Axin1 Axin2 Axl AY074887 Azgp1
Azi2 Azin1 Azin2 B130006D01Rik B230217C12Rik B230307C23Rik B2m B3galnt1 B3galnt2 B3galt1 B3galt2 B3galt4 B3galt5 B3galt6 B3gat1 B3gat2 B3gat3 B3glct B3gnt2 B3gnt3 B3gnt4 B3gnt5 B3gnt7 B3gnt8 B3gnt9
B430305J03Rik B4galnt1 B4galnt2 B4galnt3 B4galnt4 B4galt1 B4galt2 B4galt3 B4galt4 B4galt5 B4galt6 B4galt7 B4gat1 B630019K06Rik B930094E09Rik B9d1 B9d2 Baalc Baat Babam1 Babam2 Bacc1 Bace1 Bace2 Bach1
Bach2 Bad Bag1 Bag2 Bag3 Bag4 Bag5 Bag6 Bahcc1 Bahd1 Baiap2 Baiap2l1 Baiap2l2 Baiap3 Bak1 Bambi Banf1 Bank1 Banp Bap1 Bard1 Barhl1 Barhl2 Barx1 Basp1
Batf Batf2 Batf3 Bax Baz1a Baz1b Baz2a Baz2b BB014433 Bbc3 Bbip1 Bbof1 Bbox1 Bbs1 Bbs10 Bbs12 Bbs4 Bbs5 Bbs7 Bbs9 Bbx BC016579 BC024139 BC024978 BC025920
BC029722 BC030500 BC034090 BC035044 BC048679 BC049762 BC051019 BC051142 BC106179 Bcam Bcan Bcap29 Bcap31 Bcar1 Bcar3 Bcas1 Bcas2 Bcas3 Bcat1 Bcat2 Bccip Bcdin3d Bche Bckdha Bckdhb
Bckdk Bcl10 Bcl11a Bcl11b Bcl2 Bcl2a1a Bcl2a1b Bcl2a1c Bcl2a1d Bcl2l1 Bcl2l11 Bcl2l12 Bcl2l13 Bcl2l14 Bcl2l15 Bcl2l2 Bcl3 Bcl6 Bcl6b Bcl7a Bcl7b Bcl7c Bcl9 Bcl9l Bclaf1
Bclaf3 Bco1 Bco2 Bcor Bcorl1 Bcr Bcs1l Bdh1 Bdh2 Bdkrb1 Bdkrb2 Bdnf Bdp1 Bean1 Becn1 Becn2 Begain Bend3 Bend4 Bend5 Bend6 Bend7 Best1 Best2 Best3
Bet1 Bet1l Bex4 Bex6 Bfar Bfsp1 Bfsp2 Bglap Bglap2 Bglap3 Bgn Bhlha15 Bhlha9 Bhlhb9 Bhlhe22 Bhlhe40 Bhlhe41 Bhmt Bhmt2 Bicc1 Bicd1 Bicd2 Bicdl1 Bicdl2 Bicra
Bicral Bid Bik Bin1 Bin2 Bin3 Birc2 Birc3 Birc5 Birc6 Birc7 Bivm Blcap Blk Blm Blmh Blnk Bloc1s1 Bloc1s2 Bloc1s3 Bloc1s4 Bloc1s5 Bloc1s6 Bltp1 Bltp3a
Bltp3b Blvra Blvrb Blzf1 Bmal1 Bmal2 Bmf Bmi1 Bmp1 Bmp10 Bmp2k Bmp4 Bmp5 Bmp7 Bmp8b Bmper Bmpr1a Bmpr1b Bmpr2 Bms1 Bmx Bmyc Bnc1 Bnc2 Bnip1
Bnip2 Bnip3 Bnip3l Bnipl Boc Bod1 Bod1l Bok Bola1 Bola2 Bola3 Boll Bop1 Bora Borcs5 Borcs6 Borcs7 Borcs8 Bpgm Bphl Bpi Bpifa1 Bpifa2 Bpifa3 Bpifb1
Bpifb3 Bpifb4 Bpifb5 Bpifb9a Bpifb9b Bpifc Bpnt1 Bpnt2 Bptf Braf Brap Brat1 Brca1 Brca2 Brcc3 Brd1 Brd10 Brd2 Brd3 Brd4 Brd7 Brd8 Brd8dc Brd9 Brdt
Brf1 Brf2 Bri3 Bri3bp Brinp1 Brinp3 Brip1 Brix1 Brk1 Brme1 Brms1 Brms1l Brox Brpf1 Brpf3 Brsk1 Brsk2 Brwd1 Brwd3 Bscl2 Bsdc1 Bsg Bsn Bsnd Bsph1
Bspry Bst1 Bst2 Btaf1 Btbd1 Btbd10 Btbd16 Btbd17 Btbd19 Btbd2 Btbd3 Btbd6 Btbd7 Btbd8 Btbd9 Btc Btd Btf3 Btf3l4 Btg1 Btg1c Btg2 Btg3 Btg4 Btk
Btla Btn1a1 Btn2a2 Btnl10 Btnl9 Btrc Bub1 Bub1b Bub3 Bud13 Bud23 Bud31 Bysl Bzw1 Bzw2 C030005K15Rik C130032M10Rik C130050O18Rik C1d C1galt1 C1galt1c1 C1qa C1qb C1qbp C1qc
C1ql1 C1ql2 C1ql3 C1ql4 C1qtnf1 C1qtnf12 C1qtnf2 C1qtnf3 C1qtnf4 C1qtnf5 C1qtnf6 C1qtnf7 C1qtnf9 C1ra C1rb C1rl C1s1 C2 C2cd2 C2cd2l C2cd3 C2cd4b C2cd4c C2cd5 C3
C3ar1 C4b C4bp C5ar1 C5ar2 C6 C730034F03Rik C8a C8b C8g C9 Ca1 Ca11 Ca12 Ca13 Ca14 Ca2 Ca3 Ca4 Ca5a Ca5b Ca7 Ca8 Ca9 Caap1
Cab39 Cab39l Cabcoco1 Cabin1 Cables1 Cables2 Cabp1 Cabp2 Cabp4 Cabp5 Cabs1 Cabyr Cacfd1 Cachd1 Cacna1a Cacna1b Cacna1c Cacna1d Cacna1e Cacna1f Cacna1g Cacna1h Cacna1i Cacna1s Cacna2d1
Cacna2d2 Cacna2d4 Cacnb1 Cacnb2 Cacnb3 Cacnb4 Cacng1 Cacng2 Cacng3 Cacng5 Cacng8 Cactin Cacul1 Cacybp Cad Cadm1 Cadm2 Cadm3 Cadm4 Cadps2 Cage1 Calb1 Calb2 Calca Calcoco1
Calcoco2 Calcr Calcrl Cald1 Calhm1 Calhm2 Calhm5 Calhm6 Calm1 Calm2 Calm3 Calml4 Caln1 Calr Calr3 Calr4 Calu Caly Camk1 Camk1d Camk1g Camk2a Camk2b Camk2d Camk2g
Camk2n1 Camk2n2 Camk4 Camkk1 Camkk2 Camkmt Camkv Caml Camp Camsap1 Camsap2 Camsap3 Camta1 Camta2 Cand1 Cand2 Cant1 Canx Cap1 Cap2 Capn1 Capn10 Capn11 Capn12 Capn13
Capn15 Capn2 Capn3 Capn5 Capn6 Capn7 Capn8 Capn9 Capns1 Caprin1 Caprin2 Caps2 Capsl Capstert Capza1 Capza2 Capzb Card10 Card11 Card14 Card19 Card6 Card9 Carf Carhsp1
Carinh Carm1 Carmil1 Carmil2 Carmil3 Carnmt1 Carns1 Cars1 Cars2 Cartpt Casc3 Casd1 Cask Caskin2 Casp12 Casp14 Casp16 Casp2 Casp3 Casp4 Casp6 Casp7 Casp8 Casp8ap2 Casp9
Casq1 Casq2 Casr Cass4 Cast Castor1 Castor2 Casz1 Cat Catip Catsper1 Catsper2 Catsper3 Catsper4 Catsperd Catspere2 Catsperg1 Catsperh Catsperz Cav1 Cav2 Cav3 Cavin1 Cavin2 Cavin3
Cavin4 Cbarp Cbfa2t2 Cbfa2t3 Cbfb Cbl Cblb Cblc Cbll1 Cbln1 Cbln2 Cbln3 Cbr1 Cbr2 Cbr3 Cbr4 Cbs Cbx1 Cbx2 Cbx4 Cbx5 Cbx6 Cbx7 Cbx8 Cby1
Cby3 Cc2d1a Cc2d1b Cc2d2a Ccar1 Ccar2 Ccbe1 Ccdc102a Ccdc107 Ccdc110 Ccdc112 Ccdc117 Ccdc12 Ccdc120 Ccdc121 Ccdc121rt2 Ccdc121rt3 Ccdc122 Ccdc124 Ccdc125 Ccdc126 Ccdc127 Ccdc13 Ccdc134 Ccdc136
Ccdc137 Ccdc138 Ccdc14 Ccdc141 Ccdc146 Ccdc148 Ccdc15 Ccdc150 Ccdc152 Ccdc157 Ccdc158 Ccdc159 Ccdc160 Ccdc162 Ccdc163 Ccdc167 Ccdc169 Ccdc17 Ccdc170 Ccdc171 Ccdc172 Ccdc174 Ccdc175 Ccdc177 Ccdc178
Ccdc179 Ccdc18 Ccdc180 Ccdc181 Ccdc182 Ccdc183 Ccdc184 Ccdc186 Ccdc190 Ccdc191 Ccdc192 Ccdc196 Ccdc200 Ccdc201 Ccdc22 Ccdc24 Ccdc25 Ccdc27 Ccdc28a Ccdc28b Ccdc3 Ccdc30 Ccdc32 Ccdc33 Ccdc34
Ccdc38 Ccdc39 Ccdc40 Ccdc42 Ccdc43 Ccdc47 Ccdc50 Ccdc51 Ccdc54 Ccdc57 Ccdc59 Ccdc6 Ccdc61 Ccdc62 Ccdc63 Ccdc66 Ccdc68 Ccdc69 Ccdc70 Ccdc71 Ccdc71l Ccdc73 Ccdc74a Ccdc77 Ccdc78
Ccdc7a Ccdc7b Ccdc8 Ccdc80 Ccdc81 Ccdc82 Ccdc83 Ccdc85a Ccdc85b Ccdc85c Ccdc86 Ccdc87 Ccdc88a Ccdc88b Ccdc88c Ccdc89 Ccdc9 Ccdc90b Ccdc91 Ccdc92 Ccdc92b Ccdc93 Ccdc97 Ccdc9b Ccer1
Cchcr1 Ccin Cck Cckar Cckbr Ccl11 Ccl12 Ccl17 Ccl2 Ccl20 Ccl24 Ccl25 Ccl26 Ccl27a Ccl28 Ccl3 Ccl4 Ccl5 Ccl6 Ccl7 Ccl8 Ccl9 Ccm2 Ccm2l Ccn1
Ccn2 Ccn3 Ccn4 Ccn5 Ccna1 Ccna2 Ccnb1 Ccnb1ip1 Ccnb2 Ccnc Ccnd1 Ccnd2 Ccnd3 Ccndbp1 Ccne1 Ccne2 Ccnf Ccng1 Ccng2 Ccnh Ccni Ccnj Ccnjl Ccnk Ccnl1
Ccnl2 Ccno Ccnq Ccnt1 Ccnt2 Ccny Ccnyl1 Ccp110 Ccpg1 Ccr1 Ccr10 Ccr1l1 Ccr2 Ccr3 Ccr4 Ccr5 Ccr6 Ccr7 Ccr8 Ccr9 Ccrl2 Ccs Ccsap Ccser1 Ccser2
Cct2 Cct3 Cct4 Cct5 Cct6b Cct7 Cct8 Ccz1 Cd101 Cd109 Cd14 Cd151 Cd160 Cd163 Cd164 Cd164l2 Cd177 Cd180 Cd1d1 Cd2 Cd200 Cd200l1 Cd200r1 Cd200r1l Cd200r3
Cd200r4 Cd207 Cd209a Cd209b Cd209c Cd209d Cd209g Cd22 Cd226 Cd244a Cd247 Cd248 Cd24a Cd27 Cd274 Cd276 Cd28 Cd2ap Cd2bp2 Cd300a Cd300c Cd300c2 Cd300e Cd300lb Cd300ld
Cd300ld3 Cd300lf Cd300lg Cd302 Cd320 Cd33 Cd34 Cd36 Cd37 Cd38 Cd3d Cd3g Cd40 Cd44 Cd46 Cd47 Cd48 Cd5 Cd52 Cd53 Cd55 Cd59a Cd59b Cd5l Cd6
Cd63 Cd68 Cd69 Cd72 Cd74 Cd79a Cd79b Cd80 Cd81 Cd82 Cd83 Cd84 Cd86 Cd8a Cd8b1 Cd9 Cd93 Cd96 Cd99l2 Cda Cdadc1 Cdan1 Cdc123 Cdc14a Cdc14b
Cdc16 Cdc20 Cdc20b Cdc23 Cdc25a Cdc25b Cdc25c Cdc26 Cdc27 Cdc34 Cdc37 Cdc37l1 Cdc40 Cdc42 Cdc42bpa Cdc42bpb Cdc42bpg Cdc42ep1 Cdc42ep2 Cdc42ep3 Cdc42ep4 Cdc42ep5 Cdc42se1 Cdc42se2 Cdc45
Cdc50a Cdc5l Cdc6 Cdc7 Cdc73 Cdca2 Cdca3 Cdca4 Cdca5 Cdca7 Cdca7l Cdca8 Cdcp1 Cdcp2 Cdh1 Cdh10 Cdh11 Cdh13 Cdh16 Cdh17 Cdh18 Cdh2 Cdh22 Cdh23 Cdh24
Cdh26 Cdh4 Cdh5 Cdh7 Cdh8 Cdh9 Cdhr18 Cdhr2 Cdhr3 Cdhr4 Cdhr5 Cdin1 Cdip1 Cdipt Cdiptos Cdk1 Cdk10 Cdk11b Cdk12 Cdk13 Cdk14 Cdk15 Cdk16 Cdk17 Cdk18
Cdk19 Cdk2 Cdk20 Cdk2ap1 Cdk2ap2 Cdk4 Cdk5 Cdk5r1 Cdk5r2 Cdk5rap1 Cdk5rap2 Cdk5rap3 Cdk6 Cdk7 Cdk8 Cdk9 Cdkal1 Cdkl1 Cdkl2 Cdkl3 Cdkl4 Cdkl5 Cdkn1a Cdkn1b Cdkn1c
Cdkn2a Cdkn2aip Cdkn2b Cdkn2c Cdkn2d Cdkn3 Cdnf Cdo1 Cdon Cdpf1 Cdr1 Cdr2 Cdr2l Cdrt4 Cds1 Cds2 Cdsn Cdt1 Cdv3 Cdx4 Cdyl Cdyl2 Ceacam1 Ceacam10 Ceacam12
Ceacam15 Ceacam16 Ceacam19 Ceacam2 Ceacam20 Ceacam3 Cebpa Cebpb Cebpd Cebpe Cebpg Cebpz Cebpzos Cecr2 Cel Cela1 Cela2a Cela3b Celf1 Celf2 Celf3 Celf5 Celf6 Celsr1 Celsr2
Celsr3 Cemip Cemip2 Cenatac Cend1 Cenpa Cenpb Cenpc1 Cenpe Cenpf Cenph Cenpi Cenpk Cenpl Cenpn Cenpo Cenpp Cenpq Cenps Cenpt Cenpu Cenpv Cenpw Cenpx Cep104
Cep112 Cep120 Cep126 Cep128 Cep131 Cep135 Cep152 Cep162 Cep164 Cep170 Cep170b Cep19 Cep192 Cep20 Cep250 Cep290 Cep295 Cep295nl Cep350 Cep41 Cep43 Cep44 Cep55 Cep57 Cep57l1
Cep63 Cep68 Cep70 Cep72 Cep76 Cep78 Cep83 Cep85 Cep85l Cep89 Cep95 Cep97 Cept1 Cer1 Cercam Cerk Cerkl Cers1 Cers2 Cers3 Cers4 Cers5 Cers6 Cert1 Ces1a
Ces1b Ces1c Ces1d Ces1e Ces1f Ces1g Ces1h Ces2a Ces2b Ces2c Ces2e Ces2g Ces2h Ces3a Ces3b Ces4a Ces5a Cetn1 Cetn2 Cetn3 Cetn4 Cfap100 Cfap119 Cfap126 Cfap144
Cfap157 Cfap161 Cfap184 Cfap20 Cfap206 Cfap20dc Cfap210 Cfap221 Cfap251 Cfap263 Cfap298 Cfap299 Cfap300 Cfap36 Cfap410 Cfap44 Cfap45 Cfap46 Cfap52 Cfap53 Cfap54 Cfap57 Cfap58 Cfap61 Cfap65
Cfap69 Cfap70 Cfap74 Cfap77 Cfap91 Cfap97 Cfap97d1 Cfap97d2 Cfb Cfc1 Cfd Cfdp1 Cfh Cfhr1 Cfhr2 Cfhr4 Cfi Cfl1 Cfl2 Cflar Cfp Cftr Cga Cgas Cggbp1
Cgn Cgnl1 Cgref1 Cgrrf1 Ch25h Chac1 Chac2 Chad Chadl Chaf1a Chaf1b Champ1 Chat Chchd1 Chchd10 Chchd2 Chchd2l2 Chchd3 Chchd4 Chchd5 Chchd6 Chchd7 Chd1 Chd1l Chd2
Chd3 Chd4 Chd5 Chd6 Chd7 Chd8 Chd9 Chdh Chek1 Chek2 Cherp Chfr Chi3l1 Chic1 Chic2 Chid1 Chil3 Chil4 Chil5 Chil6 Chit1 Chka Chkb Chl1 Chm
Chmp1a Chmp1b2 Chmp2a Chmp2b Chmp3 Chmp4b Chmp4c Chmp5 Chmp6 Chmp7 Chn1 Chn2 Chordc1 Chp1 Chp2 Chpf Chpf2 Chpt1 Chrac1 Chrd Chrdl1 Chrdl2 Chrm1 Chrm3 Chrm5
Chrna1 Chrna10 Chrna2 Chrna4 Chrna5 Chrna9 Chrnb1 Chrnb3 Chrnb4 Chrnd Chrne Chrng Chst1 Chst10 Chst11 Chst12 Chst13 Chst14 Chst15 Chst2 Chst3 Chst4 Chst5 Chst7 Chst8
Chst9 Chsy1 Chsy3 Chtf18 Chtf8 Chtop Chuk Churc1 Ciao1 Ciao2a Ciao2b Ciao3 Ciapin1 Ciart Cib1 Cib2 Cib3 Cib4 Cibar1 Cibar2 Cic Cidea Cideb Cidec Ciita
Cilk1 Cilp2 Cimap1a Cimap1b Cimap1c Cimap2 Cimap3 Cimip2a Cimip2b Cimip2c Cimip3 Cimip4 Cimip5 Cinp Cip2a Cipc Cirbp Cirsr Cisd1 Cisd2 Cisd3 Cish Cit Cited1 Cited2
Ciz1 CK137956 Ckap2 Ckap2l Ckap4 Ckap5 Ckb Cklf Ckm Ckmt1 Cks1b Cks2 Clasp1 Clasp2 Clasrp Clba1 Clca1 Clca2 Clca3a1 Clca3a2 Clca4a Clca4b Clcc1 Clcf1 Clcn1
Clcn2 Clcn3 Clcn4 Clcn5 Clcn6 Clcn7 Clcnka Cldn1 Cldn10 Cldn12 Cldn14 Cldn15 Cldn16 Cldn18 Cldn19 Cldn2 Cldn20 Cldn22 Cldn23 Cldn24 Cldn3 Cldn34a Cldn34b1 Cldn34c1 Cldn4
Cldn7 Cldn8 Cldn9 Cldnd1 Cldnd2 Clec10a Clec11a Clec12a Clec12b Clec14a Clec16a Clec18a Clec1b Clec2d Clec2g Clec2h Clec2i Clec2l Clec2m Clec3a Clec3b Clec4a1 Clec4a2 Clec4a3 Clec4a4
Clec4b1 Clec4b2 Clec4d Clec4e Clec4f Clec4g Clec4n Clec5a Clec7a Clgn Clhc1 Clic1 Clic3 Clic4 Clic5 Clic6 Clint1 Clip1 Clip2 Clip3 Clip4 Clk1 Clk2 Clk3 Clk4
Clmn Clmp Cln3 Cln5 Cln6 Cln8 Clnk Clns1a Clock Clp1 Clpb Clpp Clptm1 Clptm1l Clpx Clrn2 Clrn3 Clspn Clstn1 Clstn2 Clstn3 Clta Cltb Cltc Cltrn
Clu Cluh Clvs1 Clxn Clybl Cma2 Cmah Cmas Cmbl Cmc1 Cmc2 Cmc4 Cmip Cmklr1 Cmklr2 Cmpk1 Cmpk2 Cmss1 Cmtm2a Cmtm2b Cmtm3 Cmtm4 Cmtm5 Cmtm6 Cmtm7
Cmtm8 Cmtr1 Cmtr2 Cmya5 CN725425 Cnbd1 Cnbd2 Cnbp Cndp1 Cndp2 Cnep1r1 Cnfn Cnga1 Cnga2 Cnga3 Cngb1 Cnih1 Cnih2 Cnih3 Cnih4 Cnksr1 Cnksr2 Cnksr3 Cnmd Cnn1
Cnn2 Cnn3 Cnnm1 Cnnm2 Cnnm3 Cnnm4 Cnot1 Cnot10 Cnot11 Cnot12 Cnot2 Cnot3 Cnot4 Cnot6 Cnot6l Cnot7 Cnot8 Cnot9 Cnp Cnppd1 Cnpy1 Cnpy2 Cnpy3 Cnpy4 Cnr1
Cnr2 Cnrip1 Cnst Cntd1 Cntfr Cntln Cntn1 Cntn2 Cntn4 Cntn5 Cntn6 Cntnap1 Cntnap2 Cntnap3 Cntnap4 Cntnap5b Cntrl Cntrob Coa3 Coa4 Coa5 Coa6 Coa7 Coa8 Coasy
Cobl Cobll1 Cog1 Cog2 Cog3 Cog4 Cog5 Cog6 Cog7 Cog8 Coil Col10a1 Col11a1 Col11a2 Col12a1 Col13a1 Col14a1 Col15a1 Col16a1 Col17a1 Col18a1 Col19a1 Col1a1 Col1a2 Col20a1
Col22a1 Col23a1 Col24a1 Col25a1 Col26a1 Col27a1 Col28a1 Col2a1 Col3a1 Col4a1 Col4a2 Col4a3 Col4a4 Col4a5 Col4a6 Col5a1 Col5a2 Col5a3 Col6a1 Col6a2 Col6a3 Col6a4 Col6a5 Col6a6 Col7a1
Col8a1 Col8a2 Col9a1 Col9a2 Col9a3 Colec10 Colec11 Colec12 Colgalt1 Colgalt2 Colq Commd1 Commd10 Commd1b Commd2 Commd3 Commd4 Commd5 Commd6 Commd7 Commd8 Commd9 Comt Comtd1 Cop1
Copa Copb1 Copb2 Cope Copg1 Copg2 Coprs Cops2 Cops3 Cops4 Cops5 Cops6 Cops7a Cops7b Cops8 Cops9 Copz1 Copz2 Coq10a Coq10b Coq2 Coq3 Coq4 Coq5 Coq6
Coq7 Coq8a Coq8b Coq9 Corin Coro1a Coro1b Coro1c Coro2a Coro2b Coro6 Coro7 Cotl1 Cox10 Cox11 Cox14 Cox15 Cox16 Cox17 Cox18 Cox19 Cox20 Cox4i1 Cox4i2 Cox5a
Cox5b Cox5b-ps Cox6a1 Cox6a2 Cox6b1 Cox6b2 Cox6c Cox7a1 Cox7a2 Cox7a2l Cox7b Cox7c Cox8a Coxfa4 Coxfa4l3 Cp Cpa1 Cpa2 Cpa3 Cpa4 Cpa5 Cpa6 Cpap Cpb1 Cpb2
Cpd Cpe Cpeb1 Cpeb2 Cpeb3 Cpeb4 Cped1 Cplane1 Cplane2 Cplx1 Cplx3 Cplx4 Cpm Cpn1 Cpn2 Cpne1 Cpne2 Cpne3 Cpne4 Cpne5 Cpne6 Cpne7 Cpne8 Cpne9 Cpox
Cpped1 Cpq Cps1 Cpsf1 Cpsf2 Cpsf3 Cpsf4 Cpsf4l Cpsf6 Cpsf7 Cpt1a Cpt1b Cpt1c Cpt2 Cptp Cpxm1 Cpxm2 Cpz Cr1l Cr2 Crabp1 Crabp2 Cracd Cracdl Cracr2a
Cracr2b Cradd Cramp1 Crat Crb1 Crb2 Crb3 Crbn Crcp Crct1 Creb1 Creb3 Creb3l1 Creb3l2 Creb3l3 Creb5 Crebl2 Crebrf Crebzf Creg1 Creg2 Creld1 Creld2 Crem Crh
Crhr2 Crim1 Crip1 Crip2 Crip3 Cript Cripto Crisp1 Crisp2 Crisp3 Crispld2 Crk Crkl Crlf1 Crlf2 Crlf3 Crls1 Crmp1 Crnkl1 Crocc Crot Crp Crppa Crtac1 Crtam
Crtap Crtc1 Crtc2 Crtc3 Crx Crxos Cry1 Cry2 Cryab Cryba1 Cryba2 Cryba4 Crybb1 Crybb3 Crybg1 Crybg2 Crybg3 Cryge Crygf Crygn Crygs Cryl1 Cryz Cryzl1 Cryzl2
Cs Csad Csdc2 Csde1 Cse1l Csf1 Csf1r Csf2ra Csf2rb Csf2rb2 Csf3 Csf3r Csgalnact1 Csgalnact2 Csk Csmd1 Csmd2 Csmd3 Csn1s1 Csn1s2a Csn2 Csn3 Csnk1a1 Csnk1d Csnk1e
